Disease: Bifid Nose with or without Anorectal and Renal Anomalies
Species: Rattus norvegicus
Database: Rat Genome Database disease ontology annotations
Identifier: DOID:9000566
Synonyms: BNAR; BNAR SYNDROME
Parent terms: is a rectal disease; is a kidney disease
Evidence codes: ISO sequence orthology

Genes annotated directly (1):
- Frem1 (Fras1 related extracellular matrix 1): ISO from OMIM; ISO from ClinVar PMID:16199547; ISO from CTD PMID:23221805
